# glutamine-tRNA ligase activity

Organism: Aspergillus nidulans FGSC A4
Source: Gene Ontology annotations
Aspect: molecular function
Evidence codes: IBA biological aspect of ancestor; IEA electronic annotation

Catalysis of the reaction: ATP + L-glutamine + tRNA(Gln) = AMP + diphosphate + L-glutaminyl-tRNA(Gln).

Genes annotated directly (1):
- ANIA_09157 (glutamine--tRNA ligase): enables, IBA; IEA

Identifier: GO:0004819
Synonyms: glutaminyl-tRNA synthetase activity
Parent terms: is a aminoacyl-tRNA ligase activity
